Gene set: PMC9263421-mmc2.xlsx-Table S8 P5 MCD And MN down-Unnamed 2
Species: Homo sapiens
Database: Enrichr library Rummagene signatures
Study: PMC9263421
Set type: gene sets mined from supplementary tables of open-access papers
Resource: https://rummagene.com/

Labelled down (202):
ACVR1B, ADAM9, ADGRG5, AFM, AGT, AIMP1, AKT2, ANGPT1, ANXA2, ANXA2P2, ANXA5, APP, ARSA, ASAH2, ATP5PO, BCAM, BCL2A1, BCL2L2, BCL6, BDNF, BGN, BMP1, BMP6, BMP7, BPI,
BTK, C1R, CA13, CA4, CA6, CAMK1, CCL1, CCL2, CCL20, CCL22, CCL7, CCL8, CCN4, CD163, CD200R1, CD200R1L, CD226, CD36, CD70, CD80, CD83, CD86, CDH15, CDH5, CDON,
CFB, CKM, CLEC1B, CNDP1, CNDP2, CNTN1, CNTN2, CNTN4, CNTN5, COL23A1, COTL1, CPNE1, CRK, CSK, CTSC, CTSH, CTSS, DCTPP1, DKK4, DPP7, DSG1, ECE1, EDA, EDAR, EGFR,
EHMT2, EIF4G2, EIF5, ELANE, ENG, ENO2, ENPP7, ENTPD1, EPHA10, EPO, EPS15L1, EREG, FER, FGF17, FGF20, FLT3, GDF2, GOT1, GP6, GPC3, GPC6, GPI, GRB2, GSTP1, HMGB1,
HMOX2, HSPD1, ICAM2, ICOSLG, IDS, IGF1R, IGFBP3, IL10RA, IL12RB1, IL13RA1, IL16, IL17RA, IL27RA, IL36R, INS, KIT, KLK12, KRAS, KRT18, L1CAM, LGALS7, LGALS7B, LIFR, LRIG3, LRP8,
LTA4H, MAP2K1, MAPK12, MATK, METAP1, MIF, MMP9, MPL, MPO, MSN, MST1R, NAAA, NSFL1C, NTRK3, NUDCD3, OSM, P4HB, PAFAH1B2, PARK7, PCNA, PDE4D, PDK1, PDPK1, PDPK2P, PDXK,
PFDN5, PGAM1, PGAM4, PGLYRP1, PLAUR, PLCG1, PLXNC1, PPIA, PPIF, PRKCA, PRTN3, PSME1, PTPN11, PTPN6, RASA1, RET, RPS27A, RPSA, RPSA2, SCGB2A1, SCGB2A2, SELP, SERPINA7, SHC1, SHH,
SPARCL1, STAB2, STK16, SUMO3, TAGLN2, TEK, TF, TGM3, TNFRSF13B, TNFSF14, TNFSF18, TNFSF8, TNNT2, TPI1, TPM4, TPT1, TPT1P8, TYRO3, UBC, UBE2I, UBE2N, UBE2NL, UFC1, VEGFD, VSIR,
WIF1, WNT7A
